Organism: Rattus norvegicus
Source: Gene Ontology annotations
Aspect: molecular function
Evidence codes: IBA biological aspect of ancestor

Genes annotated directly (1):
- Pigb (phosphatidylinositol glycan anchor biosynthesis, class B): enables, IBA

Further genes annotated to more specific terms (3):
- Pigz (phosphatidylinositol glycan anchor biosynthesis, class Z)
- Alg11
- Alg9

GO term: alpha-1,2-mannosyltransferase activity
Catalysis of the transfer of a mannose residue to an oligosaccharide, forming an alpha-(1->2) linkage.
Identifier: GO:0000026
Parent terms: is a mannosyltransferase activity
Child terms with annotated genes: GDP-Man:Man(3)GlcNAc(2)-PP-Dol alpha-1,2-mannosyltransferase activity (1); dol-P-Man:Man(8)GlcNAc(2)-PP-Dol alpha-1,2-mannosyltransferase activity (1); dol-P-Man:Man(6)GlcNAc(2)-PP-Dol alpha-1,2-mannosyltransferase activity (1); dol-P-Man:Man(2)GlcN-acyl-PI alpha-1,2-mannosyltransferase activity (1); dol-P-Man:Man(3)GlcN-acyl-PI alpha-1,2-mannosyltransferase activity (1)
